Organism: Homo sapiens
Source: Harmonizome dataset DISEASES Text-mining Gene-Disease Association Evidence Scores
Set type: disease
Association: gene-disease associations from automated text-mining of biomedical literature
Measurement: association by text-mining

Genes (83):
PIGA, CD59, CD55, HP, HPR, G6PD, C8B, CD58, FCGR3A, CD48, PIGH, KIF20B, HDAC7, CEACAM8, B3GNT3, ROMO1, DPM2, CELSR3, PIGC, ACHE, PIGP, C5, TCN2, PIGM, MB,
PFKM, GET1, VCL, GGT1, F3, ANO1, CD52, C5AR2, SEMA7A, FTH1, FTL, ALPP, ALB, RHCE, GOT1, LIF, KRT84, HPX, ALPG, ALPL, GOT2, F2, CFP, PKLR, PIK3C2A,
PLA2G2A, RHD, PLA2R1, GGT2P, C2, KEL, PKM, KIF5B, KLRK1, LONP1, FYB1, KIR2DL2, CD34, CD163, CUBN, CDH11, RARS1, HMGA2, RPIA, HPN, PLA2G1B, ANXA5, KIR3DL1, B2M, GYPA,
PLAU, NFIA, CHRM3, NTF4, CRLF1, PMS1, BTC, IGHV4-39

Gene list: hemoglobinuria
